Organism: Homo sapiens
Source: Alliance of Genome Resources disease annotations
Evidence codes: IAGP association of genotype and phenotype

Associated genes (1):
- TRPM4 (transient receptor potential cation channel subfamily M member 4): implicated, IAGP

Disease: erythrokeratodermia variabilis et progressiva 6
An erythrokeratodermia variabilis that is characterized by erythematous hyperkeratotic plaques that develop within the first year of life, beginning on distal extremities and progressing to involve the face, wrists, and ankles, with sparing of volar surfaces and that has material basis in heterozygous mutation in the TRPM4 gene on chromosome 19q13.
Identifier: DOID:0080766
Synonyms: EKVP6
Parent terms: is a erythrokeratodermia variabilis; is a autosomal dominant disease
